Organism: Homo sapiens
Source: miEAA, TransmiR Transcription factors precursor

microRNAs (2):
hsa-mir-32, hsa-mir-33a

microRNA set: TTF1
